phosphomevalonate kinase activity
Macaca mulatta, Gene Ontology annotations

Catalysis of the reaction: (R)-5-phosphomevalonate + ATP = (R)-5-diphosphomevalonate + ADP + H+.

Identifier: GO:0004631
Parent terms: is a kinase activity; is a phosphotransferase activity, phosphate group as acceptor
Aspect: molecular function
Evidence codes: IBA biological aspect of ancestor; IEA electronic annotation

Genes annotated directly (1):
- PMVK (phosphomevalonate kinase): enables, IBA; IEA
